# EP300 (EP300 lysine acetyltransferase) (part 12 of 15)

Organism: Homo sapiens
Source: GTRD 20.06
Method: at least one ChIP-seq meta-cluster of the factor in the promoter, -1000 to +100 bp from the transcription start site

Bound genes, continued:
MTCO3P7, MTCO3P8, MTCP1, MTCYBP1, MTCYBP14, MTCYBP15, MTCYBP16, MTCYBP18, MTCYBP21, MTCYBP23, MTCYBP3, MTCYBP33, MTCYBP39, MTCYBP40, MTDH, MTDHP1, MTDHP2, MTDHP3, MTDHP5, MTERF1, MTERF2, MTERF3, MTERF4, MTF1, MTF2,
MTFMT, MTFP1, MTFR1, MTFR1L, MTFR2, MTG1, MTG2, MTHFD1, MTHFD1L, MTHFD2, MTHFD2L, MTHFD2P7, MTHFR, MTHFS, MTHFSD, MTIF2, MTIF3, MTLN, MTM1, MTMR1, MTMR10, MTMR11, MTMR12, MTMR14, MTMR2,
MTMR3, MTMR4, MTMR7, MTMR8, MTMR9, MTMR9LP, MTNAP1, MTNAP1P1, MTND1P14, MTND1P15, MTND1P2, MTND1P27, MTND1P3, MTND1P31, MTND1P35, MTND1P36, MTND1P37, MTND1P8, MTND1P9, MTND2P12, MTND2P22, MTND2P23, MTND2P25, MTND2P26, MTND2P31,
MTND2P5, MTND2P7, MTND2P8, MTND3P1, MTND3P13, MTND3P17, MTND3P19, MTND3P2, MTND3P7, MTND3P8, MTND4LP10, MTND4LP13, MTND4LP14, MTND4LP24, MTND4LP26, MTND4LP5, MTND4LP7, MTND4P10, MTND4P13, MTND4P14, MTND4P15, MTND4P18, MTND4P23, MTND4P24, MTND4P26,
MTND4P28, MTND4P35, MTND5P1, MTND5P11, MTND5P12, MTND5P14, MTND5P17, MTND5P25, MTND5P30, MTND5P31, MTND5P42, MTND5P6, MTND5P8, MTND6P11, MTND6P15, MTND6P16, MTND6P21, MTND6P3, MTND6P4, MTND6P5, MTNR1A, MTNR1B, MTO1, MTOR, MTOR-AS1,
MTPAP, MTPN, MTR, MTRES1, MTRES1P1, MTREX, MTRF1, MTRF1L, MTRF1LP1, MTRFR, MTRR, MTSS1, MTSS2, MTTP, MTURN, MTUS1, MTUS1-DT, MTUS2, MTUS2-AS2, MTX1, MTX1LP, MTX2, MTX3, MUC1, MUC12,
MUC12-AS1, MUC13, MUC15, MUC16, MUC17, MUC19, MUC20, MUC3A, MUC4, MUC5AC, MUC5B, MUC6, MUC7, MUCL1, MUCL3, MUL1, MUS81, MUSK, MUSTN1, MUTYH, MVB12A, MVB12B, MVD, MVK, MVP,
MX1, MX2, MXD1, MXD3, MXD4, MXI1, MXRA7, MXRA8, MYADM, MYADML, MYADML2, MYB, MYBBP1A, MYBL1, MYBL2, MYBPC1, MYBPC2, MYBPH, MYBPHL, MYC, MYCBP, MYCBP2, MYCBP2-AS1, MYCBPAP, MYCL,
MYCL-AS1, MYCN, MYCNOS, MYCNUT, MYCT1, MYD88, MYDGF, MYEF2, MYEOV, MYF5, MYG1, MYH10, MYH11, MYH13, MYH14, MYH15, MYH7, MYH7B, MYH9, MYH9-DT, MYHAS, MYL10, MYL11, MYL12-AS1, MYL12A,
MYL12B, MYL2, MYL3, MYL4, MYL5, MYL6, MYL6B, MYL6B-AS1, MYL7, MYL9, MYLIP, MYLK, MYLK2, MYLK3, MYMK, MYMX, MYNN, MYO10, MYO15A, MYO15B, MYO16, MYO18A, MYO18B, MYO19, MYO1A,
MYO1B, MYO1B-AS1, MYO1C, MYO1D, MYO1D-DT, MYO1E, MYO1F, MYO1G, MYO1H, MYO3A, MYO3B, MYO3B-AS1, MYO5A, MYO5B, MYO5BP2, MYO5C, MYO6, MYO7A, MYO7B, MYO9A, MYO9A-AS1, MYO9B, MYOCD, MYOCOS, MYOF,
MYOM1, MYOM2, MYOM3, MYORG, MYOT, MYOZ1, MYOZ2, MYOZ3, MYPN, MYPOP, MYRF, MYRF-AS1, MYRFL, MYRIP, MYSM1, MYT1, MYT1L, MYZAP, MZB1, MZF1, MZT1, MZT2A, MZT2B, N4BP1, N4BP2,
N4BP2L1, N4BP2L2, N4BP2L2-IT2, N4BP3, NAA10, NAA11, NAA15, NAA16, NAA20, NAA25, NAA30, NAA35, NAA38, NAA40, NAA50, NAA50P2, NAA60, NAA80, NAAA, NAALAD2, NAALADL1, NAALADL2, NAB1, NAB2, NABP1,
NABP2, NACA, NACA3P, NACA4P, NACAD, NACAP10, NACAP2, NACC1, NACC2, NADK, NADK2, NADK2-AS1, NADSYN1, NAE1, NAF1, NAGA, NAGK, NAGLU, NAGPA, NAGPA-AS1, NAGS, NAIF1, NAIP, NALCN, NALCN-AS1,
NALF1, NALF2, NALT1, NAMPT, NAMPT-AS1, NAMPTP1, NAMPTP2, NAMPTP3, NANOG, NANOS1, NANOS3, NANP, NANS, NAP1L1, NAP1L1P3, NAP1L2, NAP1L3, NAP1L4, NAP1L5, NAPA, NAPB, NAPEPLD, NAPG, NAPGP1, NAPRT,
NAPSA, NAPSB, NARF, NARF-AS2, NARS1, NARS2, NARS2-AS1, NASP, NAT1, NAT10, NAT14, NAT16, NAT8, NAT9, NATD1, NAV1, NAV2, NAV2-AS3, NAV2-AS4, NAV2-AS5, NAV3, NAXD, NAXD-AS1, NAXE, NAXEP1,
NBAS, NBDY, NBEA, NBEAL1, NBEAL2, NBEAP2, NBEAP4, NBN, NBPF1, NBPF11, NBPF12, NBPF14, NBPF15, NBPF19, NBPF21P, NBPF25P, NBPF26, NBPF3, NBPF9, NBR1, NBR2, NCALD, NCAM1, NCAM1-AS2, NCAM2,
NCAN, NCAPD2, NCAPD2P1, NCAPD3, NCAPG, NCAPG2, NCAPH, NCAPH2, NCBP1, NCBP2, NCBP2-AS1, NCBP2AS2, NCBP2L, NCBP3, NCDN, NCEH1, NCF2, NCF4, NCF4-AS1, NCK1, NCK1-DT, NCK2, NCKAP1, NCKAP1L, NCKAP5,
NCKAP5-AS1, NCKAP5-AS2, NCKAP5L, NCKIPSD, NCLN, NCMAP, NCOA1, NCOA2, NCOA3, NCOA4, NCOA5, NCOA5LP, NCOA6, NCOA7, NCOA7-AS1, NCOR1, NCOR2, NCR1, NCR2, NCR3, NCR3LG1, NCS1, NCSTN, NDC1, NDC80,
NDE1, NDEL1, NDFIP1, NDFIP2, NDFIP2-AS1, NDN, NDNF, NDOR1, NDP, NDP-AS1, NDRG1, NDRG2, NDRG3, NDRG4, NDST1, NDST2, NDST3, NDST4, NDUFA1, NDUFA10, NDUFA11, NDUFA12, NDUFA12P1, NDUFA13, NDUFA2,
NDUFA3, NDUFA3P2, NDUFA5, NDUFA5P3, NDUFA6, NDUFA6-DT, NDUFA7, NDUFA8, NDUFA9, NDUFA9P1, NDUFAB1, NDUFAB1P1, NDUFAF1, NDUFAF2, NDUFAF2P1, NDUFAF3, NDUFAF4, NDUFAF5, NDUFAF6, NDUFAF7, NDUFAF8, NDUFB1, NDUFB10, NDUFB10P2, NDUFB11,
NDUFB11P1, NDUFB2, NDUFB2-AS1, NDUFB3, NDUFB4, NDUFB4P1, NDUFB4P12, NDUFB4P2, NDUFB4P8, NDUFB4P9, NDUFB5, NDUFB5P1, NDUFB6, NDUFB7, NDUFB8, NDUFB8P1, NDUFB8P2, NDUFB9, NDUFC1, NDUFC2, NDUFC2-KCTD14, NDUFS1, NDUFS2, NDUFS3, NDUFS4,
NDUFS5, NDUFS6, NDUFS7, NDUFS8, NDUFV1, NDUFV1-DT, NDUFV2, NDUFV2-AS1, NDUFV3, NEAT1, NEB, NEBL, NECAB1, NECAB2, NECAB3, NECAP1, NECAP1P2, NECAP2, NECTIN1, NECTIN1-AS1, NECTIN2, NECTIN2P1, NECTIN3, NECTIN4, NEDD1,
NEDD4, NEDD4L, NEDD8, NEDD8-MDP1, NEDD9, NEFHP2, NEFL, NEFM, NEGR1, NEGR1-IT1, NEIL1, NEIL2, NEIL3, NEK1, NEK10, NEK11, NEK2, NEK2-DT, NEK3, NEK4, NEK4P2, NEK5, NEK6, NEK7, NEK8,
NEK9, NELFA, NELFB, NELFCD, NELFE, NELL1, NELL2, NEMF, NEMP1, NEMP2, NEMP2-DT, NENF, NENFP1, NENFP3, NEO1, NEPRO-AS1, NES, NET1, NETO1, NETO2, NEU1, NEU2, NEU3, NEU4, NEUID,
NEURL1, NEURL1-AS1, NEURL1B, NEURL2, NEURL3, NEURL4, NEUROD1, NEUROD2, NEUROD4, NEUROG1, NEUROG2, NEUROG2-AS1, NEUROG3, NEXMIF, NEXN, NEXN-AS1, NF1, NF1P6, NF1P8, NF2, NFAM1, NFASC, NFAT5, NFATC1, NFATC2,
NFATC2IP, NFATC3, NFATC4, NFE2, NFE2L1, NFE2L1-DT, NFE2L2, NFE2L3, NFE4, NFIA, NFIA-AS1, NFIA-AS2, NFIB, NFIB-AS1, NFIC, NFIL3, NFIX, NFKB1, NFKB2, NFKBIA, NFKBIB, NFKBID, NFKBIE, NFKBIL1, NFKBIZ,
NFRKB, NFS1, NFU1, NFX1, NFXL1, NFYA, NFYB, NFYC, NGB, NGDN, NGEF, NGF, NGF-AS1, NGFR, NGFR-AS1, NGLY1, NGRN, NHEJ1, NHERF1, NHERF2, NHLH1, NHLH2, NHLRC1, NHLRC2, NHLRC3,
NHLRC4, NHP2, NHS, NHSL1, NHSL2, NHSL3, NIBAN1, NIBAN2, NIBAN3, NICN1, NICOL1, NID1, NID2, NIF3L1, NIFK, NIFK-AS1, NIFKP4, NIFKP6, NIFKP8, NIFKP9, NIM1K, NIN, NINJ1, NINJ2, NINJ2-AS1,
NINL, NIP7, NIPA1, NIPA2, NIPAL1, NIPAL2, NIPAL3, NIPAL4, NIPBL, NIPSNAP1, NIPSNAP2, NIPSNAP3A, NIPSNAP3B, NISCH, NIT1, NIT2, NKAIN1, NKAIN2, NKAIN3, NKAIN4, NKAP, NKAPD1, NKAPL, NKAPP1, NKD1,
NKD2, NKG7, NKILA, NKIRAS1, NKIRAS2, NKPD1, NKRF, NKTR, NKX1-1, NKX1-2, NKX2-1, NKX2-2, NKX2-3, NKX2-4, NKX2-5, NKX2-6, NKX3-1, NKX3-2, NKX6-1, NKX6-2, NKX6-3, NLE1, NLGN1, NLGN1-AS1, NLGN2,
NLGN3, NLGN4X, NLGN4Y, NLGN4Y-AS1, NLK, NLN, NLRC3, NLRC4, NLRC5, NLRP1, NLRP10, NLRP11, NLRP12, NLRP13, NLRP14, NLRP2, NLRP3, NLRP4, NLRP6, NLRP7, NLRX1, NMB, NMBR, NMD3, NME1,
NME1-NME2, NME2, NME3, NME4, NME5, NME6, NME7, NME8, NME9, NMI, NMNAT1, NMNAT2, NMNAT3, NMRAL1, NMRAL2P, NMRK1, NMRK2, NMS, NMT1, NMT2, NMTRQ-TTG12-1, NMU, NMUR1, NMUR2, NNAT,
NNMT, NNT, NOA1, NOAZFP, NOB1, NOC2L, NOC3L, NOC4L, NOCT, NOD1, NOD2, NODAL, NOG, NOL10, NOL11, NOL12, NOL3, NOL4, NOL4L, NOL4L-AS1, NOL4L-DT, NOL6, NOL7, NOL8, NOL9,
NOLC1, NOM1, NOMO1, NOMO2, NOMO3, NONO, NOP10, NOP14, NOP16, NOP2, NOP35P1, NOP53, NOP53-AS1, NOP56, NOP58, NOP9, NOPCHAP1, NORAD, NOS1, NOS1AP, NOS2P4, NOS3, NOSIP, NOSTRIN, NOTCH1,
NOTCH2, NOTCH2NLA, NOTCH2P1, NOTCH3, NOTCH4, NOTO, NOTUM, NOVA1, NOVA1-DT, NOVA2, NOX1, NOX3, NOX4, NOX4P1, NOX5, NOXA1, NOXO1, NOXRED1, NPAP1, NPAP1P4, NPAS1, NPAS2, NPAS3, NPAS4, NPAT,
NPB, NPBWR2, NPC1, NPC1L1, NPC2, NPDC1, NPEPPS, NPEPPSP1, NPFFR1, NPFFR2, NPHP1, NPHP3, NPHP3-ACAD11, NPHP3-AS1, NPHP4, NPHS1, NPHS2, NPIPB2, NPIPB8, NPL, NPLOC4, NPM1, NPM1P38, NPM1P39, NPM1P40,
NPM1P49, NPM2, NPM3, NPNT, NPPA, NPPA-AS1, NPPB, NPPC, NPR1, NPR2, NPR3, NPRL2, NPRL3, NPS, NPSR1, NPSR1-AS1, NPTN, NPTX1, NPTX2, NPTXR, NPVF, NPW, NPY, NPY1R, NPY2R,
NPY5R, NPY6R, NQO1, NQO1-AS1, NQO1-DT, NQO2, NQO2-AS1, NR0B1, NR0B2, NR1D1, NR1D2, NR1H2, NR1H3, NR1H4, NR1I2, NR1I3, NR2C1, NR2C2, NR2C2AP, NR2E1, NR2E3, NR2F1, NR2F1-AS1, NR2F2, NR2F2-AS1,
NR2F6, NR3C1, NR3C1P1, NR3C2, NR4A1, NR4A1AS, NR4A2, NR4A3, NR5A1, NR5A2, NR6A1, NRAD1, NRAL, NRAP, NRARP, NRAS, NRAV, NRBF2, NRBP1, NRBP2, NRCAM, NRDC, NRDE2, NREP, NREP-AS1,
NREPP1, NREPP2, NRF1, NRG1, NRG1-IT3, NRG2, NRG3, NRG4, NRGN, NRIP1, NRIP2, NRIP3, NRIP3-DT, NRK, NRL, NRM, NRN1, NRN1L, NRP1, NRP2, NRROS, NRSN1, NRSN2, NRSN2-AS1, NRTN,
NRXN1, NRXN1-DT, NRXN2, NRXN2-AS1, NRXN3, NRXN3-AS2, NSA2, NSD1, NSD2, NSD3, NSDHL, NSF, NSFL1C, NSG1, NSG2, NSL1, NSMAF, NSMCE1, NSMCE1-DT, NSMCE2, NSMCE3, NSMCE4A, NSMF, NSRP1, NSUN2,
NSUN3, NSUN4, NSUN5, NSUN6, NSUN7, NT5C, NT5C1A, NT5C1B, NT5C2, NT5C3A, NT5C3B, NT5DC1, NT5DC2, NT5DC3, NT5DC4, NT5E, NT5M, NTAN1, NTAN1P1, NTAN1P2, NTAN1P3, NTAQ1, NTF3, NTF4, NTHL1,
NTM, NTM-AS2, NTM-AS3, NTMT1, NTMT2, NTN1, NTN3, NTN4, NTN5, NTNG1, NTNG2, NTPCR, NTRAS, NTRK1, NTRK2, NTRK3, NTS, NTSR1, NUAK1, NUAK2, NUB1, NUBP1, NUBP2, NUBPL, NUCB1,
NUCB1-AS1, NUCB2, NUCKS1, NUCKS1P1, NUCLEOLIN, NUDC, NUDCD1, NUDCD2, NUDCD3, NUDT1, NUDT10, NUDT11, NUDT12, NUDT13, NUDT14, NUDT15, NUDT16, NUDT16-DT, NUDT16L1, NUDT16L2P, NUDT17, NUDT18, NUDT19, NUDT19P4, NUDT19P5,
NUDT19P6, NUDT2, NUDT21, NUDT22, NUDT3, NUDT4, NUDT5, NUDT6, NUDT7, NUDT8, NUDT9, NUF2, NUFIP1, NUFIP2, NUGGC, NUMA1, NUMA1-AS1, NUMBL, NUP107, NUP133, NUP153, NUP155, NUP160, NUP188, NUP205,
NUP210, NUP210L, NUP210P1, NUP214, NUP35, NUP37, NUP42, NUP43, NUP50, NUP50-DT, NUP54, NUP58, NUP62, NUP62CL, NUP85, NUP88, NUP93, NUP93-DT, NUP98, NUPR1, NUS1, NUSAP1, NUTF2, NUTF2P5, NUTF2P6,
NUTM1, NUTM2A-AS1, NUTM2B-AS1, NVL, NWD1, NWD2, NXF1, NXF4, NXN, NXNL2, NXPE2, NXPE3, NXPH1, NXPH2, NXPH3, NXPH4, NXT1, NXT2, NYAP1, NYAP2, NYNRIN, OAF, OARD1, OAS1, OAS2,
OAS3, OASL, OASL2P, OAT, OAZ1, OAZ2, OAZ3, OBI1, OBI1-AS1, OBSCN, OBSCN-AS1, OBSL1, OCA2, OCEL1, OCIAD1, OCIAD1-AS1, OCIAD2, OCLN, OCM, OCRL, OCSTAMP, ODAD1, ODAD2, ODAD3, ODAD4,
ODAM, ODAPH, ODC1, ODF1, ODF2, ODF2-AS1, ODF2L, ODF4, ODR4, OFD1, OGA, OGDH, OGDHL, OGFOD1, OGFOD2, OGFOD3, OGFR, OGFR-AS1, OGFRL1, OGG1, OGN, OGT, OIP5, OIP5-AS1, OIT3,
OLA1, OLAH, OLFM1, OLFM2, OLFM3, OLFML1, OLFML2A, OLFML2B, OLFML3, OLIG1, OLIG2, OLIG3, OLMALINC, OLR1, OMA1, OMD, ONECUT1, ONECUT2, ONECUT3, OOEP, OOEP-AS1, OOSP1P1, OOSP4B, OPA1, OPA3,
OPALIN, OPCML, OPHN1, OPLAH, OPN1SW, OPN3, OPN4, OPN5, OPRD1, OPRK1, OPRL1, OPRM1, OPRPN, OPTC, OPTN, OR10A2, OR10A3, OR10A7, OR10AA1P, OR10AB1P, OR10AE3P, OR10AH1P, OR10AK1P, OR10B1P, OR10C1,
OR10G3, OR10G4, OR10G7, OR10H5, OR10J2P, OR10J4, OR10J5, OR10J6P, OR10R1P, OR10S1, OR10T1P, OR10U1P, OR10V1, OR10V2P, OR10W1, OR11A1, OR11H6, OR12D3, OR13A1, OR13C2, OR13C4, OR13C5, OR13C6P, OR13F1, OR13J1,
OR13K1P, OR14A16, OR14A2, OR14C36, OR1A2, OR1D2, OR1E1, OR1F2P, OR1J2, OR1L4, OR1L6, OR1X5P, OR2A12, OR2A14, OR2A2, OR2AF1P, OR2AG2, OR2AM1P, OR2AP1, OR2AQ1P, OR2B11, OR2B3, OR2F1, OR2F2, OR2G2,
OR2G3, OR2I1, OR2J3, OR2M1P, OR2M3, OR2Q1P, OR2R1P, OR2S1P, OR2T10, OR2T4, OR2W1-AS1, OR3D1P, OR4A18P, OR4A6P, OR4A8, OR4B1, OR4C11, OR4C14P, OR4C16, OR4C45, OR4C5, OR4D1, OR4D5, OR4D7P, OR4D8P,
OR4D9, OR4F13P, OR4F14P, OR4K13, OR4K17, OR4K2, OR4K3, OR4K6P, OR4M1, OR4P4, OR4S2, OR51A2, OR51A5P, OR51A6P, OR51A8P, OR51A9P, OR51B2, OR51C4P, OR51D1, OR51E1, OR51E2, OR51F2, OR51F4P, OR51H1, OR51I1,
OR51I2, OR51J1, OR51Q1, OR51R1P, OR51T1, OR52B3P, OR52B4, OR52B5P, OR52B6, OR52H1, OR52I2, OR52K1, OR52N3P, OR52S1P, OR52T1P, OR52W1, OR55B1P, OR56A4, OR56B1, OR56B3P, OR5A1, OR5A2, OR5AC1, OR5AC2, OR5AC4P,
OR5AK3P, OR5AU1, OR5AW1P, OR5B10P, OR5B12, OR5B15P, OR5B17, OR5B19P, OR5B2, OR5BA1P, OR5BC1P, OR5BE1P, OR5BN2P, OR5BR1P, OR5D18, OR5D3, OR5G1P, OR5G5P, OR5H15, OR5H5P, OR5J7P, OR5K3, OR5M12P, OR5M2P, OR5M5P,
OR5P3, OR6B2, OR6B3, OR6C2, OR6C6, OR6C68, OR6C70, OR6C71P, OR6C76, OR6D1P, OR6J1, OR6K4P, OR6M1, OR6M2P, OR6P1, OR6R1P, OR6S1, OR6T1, OR6U2P, OR7A19P, OR7A5, OR7D4, OR7E102P, OR7E105P, OR7E106P,
OR7E111FP, OR7E14P, OR7E162P, OR7E18P, OR7E47P, OR7E91P, OR7G1, OR8B6P, OR8D1, OR8F1P, OR8G2P, OR8G5, OR8H1, OR8I1P, OR8K3, OR8K4P, OR8K5, OR8Q1P, OR8T1P, OR8U3, OR8V1P, OR8X1P, OR9A1P, OR9A3P, OR9A4,
OR9G1, OR9M1P, OR9Q1, ORAI1, ORAI2, ORAI3, ORC1, ORC2, ORC3, ORC4, ORC5, ORC6, ORM1, ORM2, ORMDL1, ORMDL1P1, ORMDL2, ORMDL3, OS9, OSBP, OSBP2, OSBPL10, OSBPL10-AS1, OSBPL11, OSBPL1A,
OSBPL3, OSBPL5, OSBPL6, OSBPL7, OSBPL8, OSBPL9, OSCAR, OSCP1, OSER1, OSER1-DT, OSGEP, OSGEPL1, OSGEPL1-AS1, OSGIN1, OSGIN2, OSM, OSMR, OSR1, OSR2, OST4, OSTC, OSTCP1, OSTCP3, OSTF1, OSTM1,
OSTN, OSTN-AS1, OTOA, OTOF, OTOG, OTOGL, OTOP1, OTOP2, OTOR, OTP, OTUB1, OTUB2, OTUD1, OTUD3, OTUD4, OTUD5, OTUD6B, OTUD6B-AS1, OTUD7A, OTUD7B, OTULIN, OTULIN-DT, OTULINL, OTX1, OTX2,
OTX2-AS1, OVCA2, OVCH1, OVGP1, OVOL1, OVOL1-AS1, OVOL2, OVOL3, OVOS2P, OXA1L, OXA1L-DT, OXCT1, OXCT2, OXCT2P1, OXER1, OXGR1, OXLD1, OXNAD1, OXR1, OXSM, OXSR1, OXT, OXTR, P2RX1, P2RX2,
P2RX4, P2RX5, P2RX5-TAX1BP3, P2RX6, P2RX7, P2RY1, P2RY10, P2RY11, P2RY12, P2RY13, P2RY14, P2RY2, P2RY6, P2RY8, P3H1, P3H2, P3H2-AS1, P3H3, P3H4, P3R3URF, P3R3URF-PIK3R3, P4HA1, P4HA2, P4HA3, P4HB,
P4HTM, PA2G4, PAAF1, PABIR1, PABIR2, PABIR3, PABPC1, PABPC1L, PABPC4, PABPC4L, PABPC5, PABPC5-AS1, PABPN1, PACC1, PACRG, PACRG-AS1, PACRG-AS3, PACRGL, PACS1, PACS2, PACSIN1, PACSIN2, PACSIN3, PADI1, PADI2,
PADI3, PADI4, PADI6, PAEP, PAF1, PAFAH1B1, PAFAH1B2, PAFAH1B3, PAFAH2, PAG1, PAGE1, PAGE2, PAGE4P1, PAGE5, PAGR1, PAH, PAICS, PAIP1, PAIP2, PAIP2B, PAK1, PAK1IP1, PAK2, PAK3, PAK4,
PAK5, PAK6-AS1, PALB2, PALD1, PALLD, PALM, PALM2, PALM2AKAP2, PALM2AKAP2-AS1, PALM3, PALMD, PALS1, PALS2, PAM, PAM16, PAMR1, PAN2, PAN3, PANK1, PANK1-AS1, PANK2, PANK3, PANK4, PANO1, PANX1,
PANX2, PAOX, PAPLN, PAPOLA, PAPOLB, PAPOLG, PAPPA, PAPPA2, PAPSS1, PAPSS2, PAQR3, PAQR4, PAQR5, PAQR5-DT, PAQR6, PAQR7, PAQR8, PAQR9, PAQR9-AS1, PARAIL, PARD3, PARD3B, PARD6A, PARD6B, PARD6G,
PARD6G-AS1, PARG, PARGP1, PARK7, PARL, PARM1, PARM1-AS1, PARN, PARP1, PARP10, PARP11, PARP11-AS1, PARP12, PARP14, PARP15, PARP16, PARP2, PARP3, PARP4, PARP6, PARP8, PARP9, PARPBP, PARS2, PART1,
PARVA, PARVB, PARVG, PASK, PATJ, PATL1, PATL1-DT, PATL2, PATZ1, PAWR, PAWRP1, PAX1, PAX2, PAX3, PAX4, PAX5, PAX6, PAX7, PAX8, PAX8-AS1, PAX9, PAXBP1, PAXBP1-AS1, PAXBP1P1, PAXIP1,
PAXIP1-DT, PBDC1, PBK, PBLD, PBRM1, PBX1, PBX1-AS1, PBX2, PBX3, PBX4, PBXIP1, PC, PCAT18, PCAT19, PCAT7, PCBD1, PCBD2, PCBP1, PCBP1-AS1, PCBP2, PCBP2-OT1, PCBP2P3, PCBP3, PCBP4, PCCA,
PCCB, PCDH1, PCDH10, PCDH10-DT, PCDH12, PCDH15, PCDH17, PCDH18, PCDH19, PCDH20, PCDH7, PCDH8, PCDH9, PCDHA1, PCDHA10, PCDHA11, PCDHA12, PCDHA13, PCDHA4, PCDHA5, PCDHA6, PCDHA7, PCDHA8, PCDHAC1, PCDHAC2,
PCDHB1-AS1, PCDHB10, PCDHB11, PCDHB12, PCDHB13, PCDHB14, PCDHB15, PCDHB16, PCDHB17P, PCDHB18P, PCDHB2, PCDHB3, PCDHB4, PCDHB5, PCDHB6, PCDHB7, PCDHB8, PCDHB9, PCDHGA1, PCDHGA10, PCDHGA11, PCDHGA12, PCDHGA2, PCDHGA3, PCDHGA5,
PCDHGA7, PCDHGA8, PCDHGB1, PCDHGB2, PCDHGB3, PCDHGB5, PCDHGB6, PCDHGB7, PCDHGC3, PCDHGC4, PCED1A, PCED1B, PCED1B-AS1, PCF11, PCGEM1, PCGF1, PCGF2, PCGF3, PCGF3-AS1, PCGF5, PCGF6, PCHILR, PCID2, PCIF1, PCK1,
PCK2, PCLAF, PCLO, PCM1, PCMT1, PCMTD1, PCMTD2, PCNA, PCNAP4, PCNP, PCNT, PCNX1, PCNX2, PCNX3, PCNX4, PCNX4-DT, PCOLCE, PCOLCE-AS1, PCOLCE2, PCOTH, PCP4, PCP4L1, PCSK1, PCSK1N, PCSK2,
PCSK4, PCSK5, PCSK6, PCSK6-AS1, PCSK7, PCSK9, PCTP, PCYOX1, PCYOX1L, PCYT1A, PCYT1B, PCYT2, PDAP1, PDC-AS1, PDCD1, PDCD10, PDCD11, PDCD1LG2, PDCD2, PDCD2L, PDCD2P1, PDCD4, PDCD5, PDCD6, PDCD6IP,
PDCD6IPP1, PDCD6IPP2, PDCD7, PDCL, PDCL2, PDCL3, PDE11A, PDE1A, PDE1B, PDE1C, PDE2A, PDE2A-AS1, PDE3A, PDE3B, PDE4A, PDE4B, PDE4C, PDE4D, PDE4D-AS1, PDE4DIP, PDE4DIPP6, PDE5A, PDE6A, PDE6B, PDE6C,
PDE6D, PDE6G, PDE7A, PDE7B, PDE7B-AS1, PDE8A, PDE8B, PDE9A, PDF, PDGFA, PDGFA-DT, PDGFB, PDGFC, PDGFD, PDGFRA, PDGFRB, PDGFRL, PDHA1, PDHA1P1, PDHA2, PDHB, PDHX, PDIA2, PDIA3, PDIA4,
PDIA5, PDIA6, PDIK1L, PDK1, PDK2, PDK3, PDK4, PDLIM1, PDLIM1P3, PDLIM1P4, PDLIM2, PDLIM3, PDLIM4, PDLIM5, PDLIM7, PDP1, PDP2, PDPK1, PDPN, PDPR, PDPR2P, PDRG1, PDS5A, PDS5B, PDSS1,
PDSS2, PDX1, PDXDC1, PDXDC2P, PDXDC2P-NPIPB14P, PDXK, PDXP, PDXP-DT, PDYN, PDYN-AS1, PDZD11, PDZD2, PDZD4, PDZD7, PDZD8, PDZD9, PDZK1, PDZK1IP1, PDZPH1P, PDZRN3, PDZRN3-AS1, PDZRN4, PEA15, PEA15-AS1, PEAK1,
PEAK3, PEAR1, PEBP1, PEBP4, PEBP4-AS1, PECAM1, PECR, PEDS1, PEDS1-UBE2V1, PEF1, PEG10, PEG13, PELATON, PELI1, PELI2, PELI3, PELO, PELO-AS1, PELP1, PELP1-DT, PEMT, PENK, PENK-AS1, PEPD, PER1,
PER2, PER3, PERM1, PERP, PES1, PET100, PET117, PEX1, PEX10, PEX11A, PEX11B, PEX11G, PEX12, PEX13, PEX14, PEX16, PEX19, PEX2, PEX26, PEX3, PEX39, PEX5, PEX5L, PEX5L-AS2, PEX6,
PEX7, PFAS, PFDN1, PFDN2, PFDN4, PFDN4P1, PFDN5, PFDN6, PFKFB1, PFKFB2, PFKFB3, PFKFB3-AS1, PFKFB4, PFKL, PFKM, PFKP, PFKP-DT, PFN1, PFN2, PFN4, PFN5P, PFPLP, PGA3, PGA5, PGAM1,
PGAM1P1, PGAM1P11, PGAM1P13, PGAM1P5, PGAM2, PGAM3P, PGAM4P2, PGAM5, PGAP1, PGAP2, PGAP3, PGAP4, PGAP6, PGBD1, PGBD2, PGBD3P2, PGBD4, PGBD4P4, PGBD5, PGC, PGCKA1, PGD, PGF, PGGHG, PGGT1B,
PGK1, PGLS, PGLS-DT, PGLYRP1, PGLYRP2, PGLYRP4, PGM1, PGM2, PGM2L1, PGM3, PGM5, PGM5P2, PGM5P3-AS1, PGM5P4-AS1, PGP, PGPEP1, PGPEP1L, PGR, PGRMC1, PGRMC2, PGS1, PHACTR1, PHACTR2, PHACTR2-AS1, PHACTR2P1,
PHACTR3, PHACTR3-AS1, PHACTR4, PHAF1, PHAX, PHB1, PHB2, PHC1, PHC2, PHC3, PHETA1, PHETA2, PHEX, PHEX-AS1, PHF1, PHF10, PHF11, PHF12, PHF13, PHF14, PHF19, PHF2, PHF20, PHF20L1, PHF21A,
PHF21B, PHF23, PHF24, PHF3, PHF5A, PHF6, PHF7, PHF8, PHGDH, PHGR1, PHIP, PHKA1, PHKA2, PHKB, PHKG1, PHKG1P3, PHKG2, PHLDA1, PHLDA1-AS1, PHLDA2, PHLDA3, PHLDB1, PHLDB2, PHLDB3, PHLPP1,
PHLPP2, PHOSPHO1, PHOSPHO2, PHOX2A, PHOX2B, PHPT1, PHRF1, PHTF1, PHTF2, PHYH, PHYHD1, PHYHIP, PHYHIPL, PHYKPL, PI15, PI16, PI3, PI4K2A, PI4K2B, PI4KA, PI4KB, PIANP, PIAS1, PIAS2, PIAS3,
PIAS4, PIBF1, PICALM, PICART1, PICK1, PICSAR, PID1, PIDD1, PIERCE1, PIERCE2, PIEZO1, PIEZO2, PIF1, PIGA, PIGB, PIGBOS1, PIGC, PIGF, PIGG, PIGH, PIGK, PIGL, PIGM, PIGN, PIGO,
PIGO-AS1, PIGP, PIGQ, PIGR, PIGS, PIGT, PIGU, PIGV, PIGW, PIGX, PIGZ, PIH1D1, PIH1D2, PIK3AP1, PIK3C2A, PIK3C2B, PIK3C2G, PIK3C3, PIK3CA, PIK3CA-DT, PIK3CB, PIK3CD, PIK3CD-AS1, PIK3CD-AS2, PIK3CDP1,
PIK3CG, PIK3IP1, PIK3R1, PIK3R2, PIK3R3, PIK3R4, PIK3R5, PIK3R5-DT, PIK3R6, PIKFYVE, PILRA, PILRB, PIM1, PIM2, PIM3, PIMREG, PIN1, PIN1-DT, PIN1P1, PIN4, PINK1, PINLYP, PINX1, PIP, PIP4K2A,
PIP4K2B, PIP4K2C, PIP4P1, PIP4P2, PIP5K1A, PIP5K1B, PIP5K1C, PIP5KL1, PIPOX, PIPSL, PIR, PIRAT1, PISD, PITHD1, PITPNA, PITPNA-AS1, PITPNB, PITPNC1, PITPNM1, PITPNM2, PITPNM2-AS1, PITPNM3, PITRM1, PITRM1-AS1, PITX1,
PITX1-AS1, PITX2, PITX3, PIWIL1, PIWIL2, PIWIL4, PIWIL4-AS1, PJA1, PJA2, PJVK, PKD1, PKD1-AS1, PKD1L1, PKD1L2, PKD1L3, PKD1P6, PKD2, PKD2L1, PKD2L2, PKDCC, PKDREJ, PKHD1, PKHD1-AS1, PKHD1L1, PKIA,
PKIA-AS1, PKIB, PKIG, PKLR, PKM, PKMP3, PKMYT1, PKN1, PKN2, PKN2-AS1, PKN3, PKNOX1, PKNOX2, PKNOX2-AS1, PKNOX2-DT, PKP1, PKP2, PKP3, PKP4, PKP4-AS1, PLA1A, PLA2G10P1, PLA2G12A, PLA2G12B, PLA2G15,
PLA2G1B, PLA2G2A, PLA2G2C, PLA2G2D, PLA2G2F, PLA2G3, PLA2G4A, PLA2G4B, PLA2G4C, PLA2G4C-AS1, PLA2G4D, PLA2G4E, PLA2G4E-AS1, PLA2G4F, PLA2G5, PLA2G6, PLA2G7, PLA2R1, PLAA, PLAAT1, PLAAT2, PLAAT3, PLAAT4, PLAAT5, PLAC1,
PLAC8, PLAC9, PLAC9P1, PLAG1, PLAG1P1, PLAGL1, PLAGL2, PLAT, PLAU, PLAUR, PLB1, PLBD1, PLBD1-AS1, PLBD1-AS2, PLBD2, PLCB1-IT1, PLCB2, PLCB3, PLCB4, PLCD1, PLCD3, PLCD4, PLCE1, PLCE1-AS1, PLCE1-AS2,
PLCG1, PLCG1-AS1, PLCH1, PLCH2, PLCL1, PLCL2, PLCXD1, PLCXD2, PLCZ1, PLD1, PLD2, PLD3, PLD4, PLD5, PLD6, PLEC, PLEK, PLEK2, PLEKHA1, PLEKHA2, PLEKHA3, PLEKHA4, PLEKHA5, PLEKHA6, PLEKHA7,
PLEKHA8, PLEKHA8P1, PLEKHB1, PLEKHB2, PLEKHB2P1, PLEKHD1, PLEKHF1, PLEKHF2, PLEKHG1, PLEKHG2, PLEKHG3, PLEKHG4, PLEKHG4B, PLEKHG5, PLEKHG6, PLEKHG7, PLEKHH1, PLEKHH2, PLEKHH3, PLEKHJ1, PLEKHM1, PLEKHM1P1, PLEKHM2, PLEKHM3, PLEKHN1,
PLEKHO1, PLEKHO2, PLEKHS1, PLG, PLGRKT, PLIN1, PLIN2, PLIN3, PLIN4, PLIN5, PLK1, PLK2, PLK3, PLK4, PLK5, PLLP, PLN, PLOD1, PLOD2, PLOD3, PLP1, PLP2, PLPBP, PLPP1, PLPP2,
PLPP3, PLPP4, PLPP5, PLPP6, PLPP7, PLPPR1, PLPPR2, PLPPR3, PLPPR4, PLPPR5, PLPPR5-AS1, PLRG1, PLS1, PLS1P1, PLS3, PLS3-AS1, PLSCR1, PLSCR2, PLSCR3, PLSCR4, PLSCR4P1, PLSCR5, PLTP, PLVAP, PLXDC1,
PLXDC2, PLXNA1, PLXNA2, PLXNA3, PLXNA4, PLXNA4-AS2, PLXNB1, PLXNB2, PLXNB3, PLXNC1, PLXNC1-AS1, PLXND1, PM20D1, PM20D2, PMAIP1, PMCH, PMEL, PMEPA1, PMF1, PMF1-BGLAP, PMFBP1, PML, PMM1, PMP2, PMP22,
PMPCA, PMPCB, PMS1, PMS2, PMS2CL, PMS2P3, PMS2P4, PMVK, PNCK, PNISR, PNKD, PNKP, PNLDC1, PNLIPRP1, PNLIPRP2, PNLIPRP3, PNMA1, PNMA2, PNMA3, PNMA5, PNMA6F, PNMA8A, PNMA8B, PNMA8C, PNMT,
PNN, PNO1, PNOC, PNP, PNPLA1, PNPLA2, PNPLA3, PNPLA4, PNPLA6, PNPLA7, PNPLA8, PNPO, PNPT1, PNRC1, PNRC1-DT, PNRC2, POC1A, POC1B-GALNT4, POC5, PODN, PODNL1, PODXL, PODXL2, POF1B, POFUT1,
POFUT2, POFUT3, POFUT4, POGK, POGLUT1, POGLUT2, POGLUT3, POGZ, POLA1, POLA2, POLB, POLD1, POLD2, POLD3, POLD4, POLDIP2, POLDIP3, POLE, POLE2, POLE3, POLE4, POLE4P1, POLG, POLG-DT, POLG2,
POLH, POLI, POLK, POLL, POLM, POLN, POLQ, POLR1A, POLR1B, POLR1C, POLR1E, POLR1F, POLR1G, POLR1H, POLR1HASP, POLR2B, POLR2C, POLR2D, POLR2E, POLR2F, POLR2F-AS1, POLR2G, POLR2H, POLR2I, POLR2J,
POLR2J2, POLR2J2-UPK3BL1, POLR2J3-UPK3BL2, POLR2J4, POLR2K, POLR2L, POLR2LP1, POLR2M, POLR3A, POLR3B, POLR3C, POLR3D, POLR3DP1, POLR3E, POLR3F, POLR3G, POLR3GL, POLR3H, POLR3K, POLRMT, POLRMTP1, POM121, POM121C, POM121L2, POMC,
POMGNT1, POMGNT2, POMK, POMP, POMT1, POMT2, POMZP3, PON1, PON2, PON3, POP1, POP4, POP5, POP7, POPDC1, POPDC1-AS1, POPDC2, POPDC3, POR, PORCN, PORCN-DT, POSTN, POT1, POTEF, POU2AF1,
POU2AF2, POU2AF3, POU2F1, POU2F2, POU2F3, POU3F1, POU3F2, POU3F3, POU4F1, POU4F2, POU4F3, POU5F1, POU5F2, POU6F1, POU6F2, POU6F2-AS1, PP12613, PPA1, PPA2, PPAN, PPAN-P2RY11, PPARA, PPARD, PPARG, PPARGC1A,
PPARGC1B, PPAT, PPATP1, PPBP, PPCDC, PPCS, PPDPF, PPDPFL, PPEF1, PPEF1-AS1, PPEF2, PPFIA1, PPFIA1P1, PPFIA2, PPFIA2-AS1, PPFIA2-AS2, PPFIA3, PPFIA4, PPFIBP1, PPFIBP2, PPHLN1, PPIA, PPIAP30, PPIAP39, PPIAP46,
PPIAP51, PPIAP52, PPIAP63, PPIAP65, PPIAP68, PPIAP75, PPIAP76, PPIB, PPIC, PPID, PPIE, PPIEL, PPIF, PPIG, PPIH, PPIL1, PPIL2, PPIL3, PPIL4, PPIL6, PPIP5K2, PPL, PPM1A, PPM1B, PPM1D,
PPM1E, PPM1F, PPM1G, PPM1H, PPM1J, PPM1K, PPM1K-DT, PPM1L, PPM1M, PPM1N, PPME1, PPOX, PPP1CA, PPP1CB, PPP1CC, PPP1R10, PPP1R11, PPP1R12A, PPP1R12A-AS1, PPP1R12B, PPP1R12C, PPP1R13B, PPP1R13B-DT, PPP1R13L, PPP1R14A,
PPP1R14B, PPP1R14B-AS1, PPP1R14C, PPP1R14D, PPP1R15A, PPP1R15B, PPP1R16A, PPP1R16B, PPP1R17, PPP1R18, PPP1R1A, PPP1R1AP1, PPP1R1B, PPP1R1C, PPP1R2, PPP1R21, PPP1R26, PPP1R26-AS1, PPP1R26P1, PPP1R27, PPP1R35, PPP1R35-AS1, PPP1R36, PPP1R37, PPP1R3A,
PPP1R3B, PPP1R3B-AS1, PPP1R3C, PPP1R3D, PPP1R3E, PPP1R3F, PPP1R3G, PPP1R42, PPP1R7, PPP1R8, PPP1R9A, PPP1R9A-AS1, PPP1R9B, PPP2CA, PPP2CB, PPP2R1A, PPP2R1B, PPP2R2A, PPP2R2B, PPP2R2B-IT1, PPP2R2C, PPP2R2D, PPP2R3A, PPP2R3B, PPP2R3C,
PPP2R5A, PPP2R5B, PPP2R5C, PPP2R5CP, PPP2R5D, PPP2R5E, PPP3CA, PPP3CA-DT, PPP3CB, PPP3CB-AS1, PPP3CC, PPP3R1, PPP4C, PPP4R1, PPP4R2, PPP4R2P3, PPP4R2P5, PPP4R3A, PPP4R3B, PPP4R3B-DT, PPP4R4, PPP5C, PPP5D1P, PPP6C, PPP6R1,
PPP6R2, PPP6R3, PPRC1, PPT1, PPT2, PPT2-EGFL8, PPTC7, PPWD1, PPY, PQBP1, PRAC1, PRAC2, PRADC1, PRAF2, PRAG1, PRAM1, PRAME, PRAME-AS, PRAMENP, PRANCR, PRAP1, PRB2, PRC1, PRCC, PRCD,
PRCP, PRDM1, PRDM10, PRDM10-DT, PRDM11, PRDM12, PRDM13, PRDM14, PRDM15, PRDM16, PRDM16-DT, PRDM2, PRDM4, PRDM5, PRDM6, PRDM6-AS1, PRDM7, PRDM8, PRDM8-AS1, PRDM9, PRDX1, PRDX2, PRDX3, PRDX4, PRDX5,
PRDX6, PREB, PRECSIT, PRELID1, PRELID1P1, PRELID1P7, PRELID2, PRELID3A, PRELID3B, PRELID3BP5, PRELP, PREP, PREP-AS1, PREPL, PREX1, PREX2, PRF1, PRG2, PRG4, PRH1, PRH1-PRR4, PRICKLE1, PRICKLE2, PRICKLE2-AS1, PRICKLE2-AS3,
PRICKLE2-DT, PRICKLE3, PRIM1, PRIM2, PRIMA1, PRIMPOL, PRKAA1, PRKAA2, PRKAB1, PRKAB1-AS1, PRKAB2, PRKACA, PRKACB, PRKAG1, PRKAG2, PRKAG2-AS2, PRKAG3, PRKAR1A, PRKAR1AP1, PRKAR1B, PRKAR1B-AS1, PRKAR1B-AS2, PRKAR2A, PRKAR2A-AS1, PRKAR2B,
PRKCA, PRKCB, PRKCD, PRKCE, PRKCG, PRKCH, PRKCH-AS1, PRKCH-AS2, PRKCI, PRKCQ, PRKCQ-AS1, PRKCSH, PRKCZ, PRKCZ-AS1, PRKCZ-DT, PRKD1, PRKD2, PRKD3, PRKD3-DT, PRKDC, PRKG1, PRKG1-AS1, PRKG2, PRKG2-AS1, PRKN,
PRKRA, PRKRIP1, PRKX, PRKY, PRL, PRLH, PRLHR, PRLR, PRM3, PRMT1, PRMT2, PRMT2IP, PRMT3, PRMT5, PRMT5-DT, PRMT6, PRMT7, PRMT8, PRMT9, PRNCR1, PRND, PRNP, PRNT, PRO1804, PROB1,
PROC, PROCA1, PROCR, PRODH2, PRODHLP, PROK1, PROK2, PROKR1, PROM1, PROM2, PROP1, PRORP, PRORSD1P, PROS1, PROSER1, PROSER2, PROSER2-AS1, PROSER3, PROX1, PROX1-AS1, PROX2, PROZ, PRP4K, PRPF18, PRPF19,
PRPF3, PRPF31, PRPF38A, PRPF38AP2, PRPF38B, PRPF39, PRPF39-DT, PRPF4, PRPF40A, PRPF40B, PRPF6, PRPF8, PRPH, PRPS1, PRPS2, PRPSAP1, PRPSAP2, PRR11, PRR12, PRR13, PRR14, PRR14L, PRR15, PRR15L, PRR16,
PRR18, PRR19, PRR27, PRR29, PRR29-AS1, PRR3, PRR30, PRR32, PRR35, PRR36, PRR4, PRR5, PRR5-ARHGAP8, PRR5L, PRR7, PRR9, PRRC1, PRRC2A, PRRC2B, PRRC2C, PRRG1, PRRG2, PRRG3, PRRG4, PRRT1,
PRRT1B, PRRT2, PRRT3, PRRT3-AS1, PRRT4, PRRX1, PRRX2, PRRX2-AS1, PRSS1, PRSS12, PRSS16, PRSS2, PRSS21, PRSS22, PRSS23, PRSS27, PRSS29P, PRSS3, PRSS30P, PRSS33, PRSS35, PRSS36, PRSS3P1, PRSS3P3, PRSS3P4,
PRSS41, PRSS46P, PRSS47P, PRSS48, PRSS51, PRSS53, PRSS54, PRSS55, PRSS56, PRSS57, PRSS59P, PRSS8, PRTFDC1, PRTG, PRTN3, PRUNE1, PRUNE2, PRX, PRXL2A, PRXL2B, PRXL2C, PSAP, PSAPL1, PSAT1, PSAT1P3,
PSCA, PSD, PSD2, PSD2-AS1, PSD3, PSD3-AS1, PSD4, PSEN1, PSEN2, PSENEN, PSG11, PSG2, PSG4, PSG6, PSG8, PSIP1, PSKH1, PSKH2, PSMA1, PSMA2, PSMA2P3, PSMA3, PSMA3-AS1, PSMA4, PSMA5,
PSMA5P1, PSMA6, PSMA7, PSMA8, PSMB1, PSMB10, PSMB2, PSMB3, PSMB4, PSMB5, PSMB6, PSMB7, PSMB8, PSMB8-AS1, PSMB9, PSMC1, PSMC1P11, PSMC1P12, PSMC1P4, PSMC2, PSMC2P1, PSMC3, PSMC3IP, PSMC3P1, PSMC4,
PSMC5, PSMC6, PSMD1, PSMD10, PSMD11, PSMD12, PSMD12P1, PSMD13, PSMD14, PSMD14-DT, PSMD2, PSMD2P1, PSMD3, PSMD4, PSMD5, PSMD6, PSMD7, PSMD7-DT, PSMD8, PSMD9, PSME1, PSME2, PSME2P3, PSME2P5, PSME3,
PSME3IP1, PSME4, PSMF1, PSMG1, PSMG2, PSMG3, PSMG3-AS1, PSMG4, PSORS1C1, PSORS1C2, PSPC1, PSPC1P2, PSPH, PSPN, PSRC1, PSTK, PSTPIP1, PSTPIP2, PTAFR, PTAR1, PTBP1, PTBP2, PTBP3, PTCD1, PTCD2,
PTCD3, PTCH1, PTCH2, PTCHD1, PTCHD3, PTCHD4, PTCRA, PTCSC2, PTDSS1, PTDSS2, PTEN, PTENP1, PTENP1-AS, PTER, PTF1A, PTGDR, PTGDR2, PTGDS, PTGER1, PTGER2, PTGER3, PTGER4, PTGER4P2-CDK2AP2P2, PTGES, PTGES2,
PTGES2-DT, PTGES3, PTGES3L, PTGES3L-AARSD1, PTGES3P4, PTGES3P5, PTGFR, PTGFRN, PTGIR, PTGIS, PTGR1, PTGR2, PTGR3, PTGS1, PTGS2, PTH1R, PTH2, PTH2R, PTHLH, PTK2, PTK2B, PTK6, PTK7, PTMA, PTMS,
PTN, PTOV1, PTOV1-AS1, PTOV1P1, PTP4A1, PTP4A2, PTP4A3, PTPA, PTPDC1, PTPMT1, PTPN1, PTPN11, PTPN12, PTPN13, PTPN14, PTPN18, PTPN2, PTPN21, PTPN22, PTPN23, PTPN23-DT, PTPN3, PTPN4, PTPN5, PTPN6,
PTPN7, PTPN9, PTPRA, PTPRB, PTPRC, PTPRC-AS1, PTPRD, PTPRD-AS1, PTPRD-DT, PTPRE, PTPRF, PTPRG, PTPRG-AS1, PTPRH, PTPRJ, PTPRK, PTPRM, PTPRN, PTPRN2, PTPRO, PTPRQ, PTPRR, PTPRS, PTPRT, PTPRT-AS1
